# resistance to chemicals: decreased (sorbate)

Organism: Saccharomyces cerevisiae S288C
Source: Saccharomyces Genome Database phenotype annotations

Genes whose perturbation gives this phenotype (231):
- AAT2: null, homozygous diploid, systematic mutation set, pH 4.5 PMID:15334557
- ACL4: null, homozygous diploid, systematic mutation set, pH 4.5 PMID:15334557
- AIM22: null, homozygous diploid, systematic mutation set, pH 4.5 PMID:15334557
- AKR1: null, homozygous diploid, systematic mutation set, pH 4.5 PMID:15334557
- ANP1: null, homozygous diploid, systematic mutation set, pH 4.5 PMID:15334557
- APQ13: null, homozygous diploid, systematic mutation set, pH 4.5 PMID:15334557
- ARC18: null, homozygous diploid, systematic mutation set, pH 4.5 PMID:15334557
- ARG82: null, homozygous diploid, systematic mutation set, pH 4.5 PMID:15334557
- ARO1: null, homozygous diploid, systematic mutation set, pH 4.5 PMID:15334557
- ARO2: null, homozygous diploid, systematic mutation set, pH 4.5 PMID:15334557
- ARO7: null, homozygous diploid, systematic mutation set, pH 4.5 PMID:15334557
- ARV1: null, homozygous diploid, systematic mutation set, pH 4.5 PMID:15334557
- ATG17: null, homozygous diploid, systematic mutation set, pH 4.5 PMID:15334557
- ATG23: null, homozygous diploid, systematic mutation set, pH 4.5 PMID:15334557
- ATR2: null, homozygous diploid, systematic mutation set, pH 4.5 PMID:15334557
- BAP2: null, homozygous diploid, systematic mutation set, pH 4.5 PMID:15334557
- BGL2: null, homozygous diploid, systematic mutation set, pH 4.5 PMID:15334557
- BIM1: null, homozygous diploid, systematic mutation set, pH 4.5 PMID:15334557
- BRE1: null, homozygous diploid, systematic mutation set, pH 4.5 PMID:15334557
- BUB1: null, homozygous diploid, systematic mutation set, pH 4.5 PMID:15334557
- BUB3: null, homozygous diploid, systematic mutation set, pH 4.5 PMID:15334557
- BUD19: null, homozygous diploid, systematic mutation set, pH 4.5 PMID:15334557
- BUD25: null, homozygous diploid, systematic mutation set, pH 4.5 PMID:15334557
- BUD3 (Bud3p): null, homozygous diploid, systematic mutation set, pH 4.5 PMID:15334557
- BUD31: null, homozygous diploid, systematic mutation set, pH 4.5 PMID:15334557
- BUD32: null, homozygous diploid, systematic mutation set, pH 4.5 PMID:15334557
- BUR2: null, homozygous diploid, systematic mutation set, pH 4.5 PMID:15334557
- CDC10: null, homozygous diploid, systematic mutation set, pH 4.5 PMID:15334557
- CHC1: null, homozygous diploid, systematic mutation set, pH 4.5 PMID:15334557
- COG1: null, homozygous diploid, systematic mutation set, pH 4.5 PMID:15334557
- COX9: null, homozygous diploid, systematic mutation set, pH 4.5 PMID:15334557
- CPR7: null, homozygous diploid, systematic mutation set, pH 4.5 PMID:15334557
- CTK1: null, homozygous diploid, systematic mutation set, pH 4.5 PMID:15334557
- CTK3: null, homozygous diploid, systematic mutation set, pH 4.5 PMID:15334557
- CYS3 (cystathionine gamma-lyase CYS3): null, homozygous diploid, systematic mutation set, pH 4.5 PMID:15334557
- CYS4 (cystathionine beta-synthase CYS4): null, homozygous diploid, systematic mutation set, pH 4.5 PMID:15334557
- DBF2: null, homozygous diploid, systematic mutation set, pH 4.5 PMID:15334557
- DCC1: null, homozygous diploid, systematic mutation set, pH 4.5 PMID:15334557
- DEF1: null, homozygous diploid, systematic mutation set, pH 4.5 PMID:15334557
- DIM1: null, homozygous diploid, systematic mutation set, pH 4.5 PMID:15334557
- DOA4: null, homozygous diploid, systematic mutation set, pH 4.5 PMID:15334557
- EAF1: null, homozygous diploid, systematic mutation set, pH 4.5 PMID:15334557
- EAP1: null, homozygous diploid, systematic mutation set, pH 4.5 PMID:15334557
- ELA1: null, homozygous diploid, systematic mutation set, pH 4.5 PMID:15334557
- ERG2: null, homozygous diploid, systematic mutation set, pH 4.5 PMID:15334557
- ERG24: null, homozygous diploid, systematic mutation set, pH 4.5 PMID:15334557
- ERG3: null, homozygous diploid, systematic mutation set, pH 4.5 PMID:15334557
- ERG4: null, homozygous diploid, systematic mutation set, pH 4.5 PMID:15334557
- ERG6: null, homozygous diploid, systematic mutation set, pH 4.5 PMID:15334557
- ERV14: null, homozygous diploid, systematic mutation set, pH 4.5 PMID:15334557
- ERV29: null, homozygous diploid, systematic mutation set, pH 4.5 PMID:15334557
- ETR1: null, homozygous diploid, systematic mutation set, pH 4.5 PMID:15334557
- FEN2: null, homozygous diploid, systematic mutation set, pH 4.5 PMID:15334557
- FET4: null, homozygous diploid, systematic mutation set, pH 4.5 PMID:15334557
- FKS1: null, homozygous diploid, systematic mutation set, pH 4.5 PMID:15334557
- FUN12: null, homozygous diploid, systematic mutation set, pH 4.5 PMID:15334557
- FYV4: null, homozygous diploid, systematic mutation set, pH 4.5 PMID:15334557
- FYV5: null, homozygous diploid, systematic mutation set, pH 4.5 PMID:15334557
- FYV6: null, homozygous diploid, systematic mutation set, pH 4.5 PMID:15334557
- GAL11 (Gal11p): null, homozygous diploid, systematic mutation set, pH 4.5 PMID:15334557
- GAS1: null, homozygous diploid, systematic mutation set, pH 4.5 PMID:15334557
- GET1: null, homozygous diploid, systematic mutation set, pH 4.5 PMID:15334557
- GET2: null, homozygous diploid, systematic mutation set, pH 4.5 PMID:15334557
- GIM5: null, homozygous diploid, systematic mutation set, pH 4.5 PMID:15334557
- GLY1: null, homozygous diploid, systematic mutation set, pH 4.5 PMID:15334557
- GND1: null, homozygous diploid, systematic mutation set, pH 4.5 PMID:15334557
- GON7: null, homozygous diploid, systematic mutation set, pH 4.5 PMID:15334557
- GRR1: null, homozygous diploid, systematic mutation set, pH 4.5 PMID:15334557
- GRX5: null, homozygous diploid, systematic mutation set, pH 4.5 PMID:15334557
- GSF2: null, homozygous diploid, systematic mutation set, pH 4.5 PMID:15334557
- GSH1: null, homozygous diploid, systematic mutation set, pH 4.5 PMID:15334557
- GSH2: null, homozygous diploid, systematic mutation set, pH 4.5 PMID:15334557
- GTR1: null, homozygous diploid, systematic mutation set, pH 4.5 PMID:15334557
- GTR2: null, homozygous diploid, systematic mutation set, pH 4.5 PMID:15334557
- HFI1: null, homozygous diploid, systematic mutation set, pH 4.5 PMID:15334557
- HMO1: null, homozygous diploid, systematic mutation set, pH 4.5 PMID:15334557
- HTD2: null, homozygous diploid, systematic mutation set, pH 4.5 PMID:15334557
- IBA57: null, homozygous diploid, systematic mutation set, pH 4.5 PMID:15334557
- IES1: null, homozygous diploid, systematic mutation set, pH 4.5 PMID:15334557
- IES6: null, homozygous diploid, systematic mutation set, pH 4.5 PMID:15334557
- ILM1: null, homozygous diploid, systematic mutation set, pH 4.5 PMID:15334557
- IMG1: null, homozygous diploid, systematic mutation set, pH 4.5 PMID:15334557
- IPK1: null, homozygous diploid, systematic mutation set, pH 4.5 PMID:15334557
- ISC1 (inositol phosphosphingolipid phospholipase): null, homozygous diploid, systematic mutation set, pH 4.5 PMID:15334557
- KCS1: null, homozygous diploid, systematic mutation set, pH 4.5 PMID:15334557
- KRE6: null, homozygous diploid, systematic mutation set, pH 4.5 PMID:15334557
- LOA1: null, homozygous diploid, systematic mutation set, pH 4.5 PMID:15334557
- LPD1: null, homozygous diploid, systematic mutation set, pH 4.5 PMID:15334557
- LPX2: null, homozygous diploid, systematic mutation set, pH 4.5 PMID:15334557
- MDJ1: null, homozygous diploid, systematic mutation set, pH 4.5 PMID:15334557
- MDM20: null, homozygous diploid, systematic mutation set, pH 4.5 PMID:15334557
- MDM31: null, homozygous diploid, systematic mutation set, pH 4.5 PMID:15334557
- MEH1: null, homozygous diploid, systematic mutation set, pH 4.5 PMID:15334557
- MEI5 (Mei5p): null, homozygous diploid, systematic mutation set, pH 4.5 PMID:15334557
- MET18: null, homozygous diploid, systematic mutation set, pH 4.5 PMID:15334557
- MNN10: null, homozygous diploid, systematic mutation set, pH 4.5 PMID:15334557
- MNN11: null, homozygous diploid, systematic mutation set, pH 4.5 PMID:15334557
- MON2: null, homozygous diploid, systematic mutation set, pH 4.5 PMID:15334557
- MPC2: null, homozygous diploid, systematic mutation set, pH 4.5 PMID:15334557
- MRF1 (Mrf1p): null, homozygous diploid, systematic mutation set, pH 4.5 PMID:15334557
- MRPL27: null, homozygous diploid, systematic mutation set, pH 4.5 PMID:15334557
- MRPL39: null, homozygous diploid, systematic mutation set, pH 4.5 PMID:15334557
- MRPS12: null, homozygous diploid, systematic mutation set, pH 4.5 PMID:15334557
- MRT4 (ribosome assembly factor MRT4): null, homozygous diploid, systematic mutation set, pH 4.5 PMID:15334557
- MSW1: null, homozygous diploid, systematic mutation set, pH 4.5 PMID:15334557
- MTF1: null, homozygous diploid, systematic mutation set, pH 4.5 PMID:15334557
- NBP2: null, homozygous diploid, systematic mutation set, pH 4.5 PMID:15334557
- NGG1: null, homozygous diploid, systematic mutation set, pH 4.5 PMID:15334557
- NOT5: null, homozygous diploid, systematic mutation set, pH 4.5 PMID:15334557
- NPL6: null, homozygous diploid, systematic mutation set, pH 4.5 PMID:15334557
- NUM1: null, homozygous diploid, systematic mutation set, pH 4.5 PMID:15334557
- NUP120: null, homozygous diploid, systematic mutation set, pH 4.5 PMID:15334557
- NUP133: null, homozygous diploid, systematic mutation set, pH 4.5 PMID:15334557
- NUP170: null, homozygous diploid, systematic mutation set, pH 4.5 PMID:15334557
- OAR1: null, homozygous diploid, systematic mutation set, pH 4.5 PMID:15334557
- OCT1: null, homozygous diploid, systematic mutation set, pH 4.5 PMID:15334557
- OPI9: null, homozygous diploid, systematic mutation set, pH 4.5 PMID:15334557
- OXA1: null, homozygous diploid, systematic mutation set, pH 4.5 PMID:15334557
- PAF1: null, homozygous diploid, systematic mutation set, pH 4.5 PMID:15334557
- PDR12: null, classical genetics PMID:14617816; null, homozygous diploid, systematic mutation set, pH 4.5 PMID:15334557
- PDX1: null, homozygous diploid, systematic mutation set, pH 4.5 PMID:15334557
- PDX3: null, homozygous diploid, systematic mutation set, pH 4.5 PMID:15334557
- PEA2: null, homozygous diploid, systematic mutation set, pH 4.5 PMID:15334557
- PEP12: null, homozygous diploid, systematic mutation set, pH 4.5 PMID:15334557
- PER1: null, homozygous diploid, systematic mutation set, pH 4.5 PMID:15334557
- PFK1: null, homozygous diploid, systematic mutation set, pH 4.5 PMID:15334557
- PFK2: null, homozygous diploid, systematic mutation set, pH 4.5 PMID:15334557
- PGD1: null, homozygous diploid, systematic mutation set, pH 4.5 PMID:15334557
- PHM6: null, homozygous diploid, systematic mutation set, pH 4.5 PMID:15334557
- PHO85: null, homozygous diploid, systematic mutation set, pH 4.5 PMID:15334557
- PLP1: null, homozygous diploid, systematic mutation set, pH 4.5 PMID:15334557
- POG1: null, homozygous diploid, systematic mutation set, pH 4.5 PMID:15334557
- POP2: null, homozygous diploid, systematic mutation set, pH 4.5 PMID:15334557
- POR1: null, homozygous diploid, systematic mutation set, pH 4.5 PMID:15334557
- PPN2: null, homozygous diploid, systematic mutation set, pH 4.5 PMID:15334557
- PTC1: null, homozygous diploid, systematic mutation set, pH 4.5 PMID:15334557
- RAD27: null, homozygous diploid, systematic mutation set, pH 4.5 PMID:15334557
- RAI1: null, homozygous diploid, systematic mutation set, pH 4.5 PMID:15334557
- RMI1: null, homozygous diploid, systematic mutation set, pH 4.5 PMID:15334557
- RNR1: null, homozygous diploid, systematic mutation set, pH 4.5 PMID:15334557
- RNR4: null, homozygous diploid, systematic mutation set, pH 4.5 PMID:15334557
- ROX3: null, homozygous diploid, systematic mutation set, pH 4.5 PMID:15334557
- RPB4: null, homozygous diploid, systematic mutation set, pH 4.5 PMID:15334557
- RPE1: null, homozygous diploid, systematic mutation set, pH 4.5 PMID:15334557
- RPL39: null, homozygous diploid, systematic mutation set, pH 4.5 PMID:15334557
- RPS27B: null, homozygous diploid, systematic mutation set, pH 4.5 PMID:15334557
- RPS29B: null, homozygous diploid, systematic mutation set, pH 4.5 PMID:15334557
- RPS4A: null, homozygous diploid, systematic mutation set, pH 4.5 PMID:15334557
- RPS6A: null, homozygous diploid, systematic mutation set, pH 4.5 PMID:15334557
- RSC2: null, homozygous diploid, systematic mutation set, pH 4.5 PMID:15334557
- RVS161: null, homozygous diploid, systematic mutation set, pH 4.5 PMID:15334557
- SAC1 (phosphatidylinositol-3-phosphatase SAC1): null, homozygous diploid, systematic mutation set, pH 4.5 PMID:15334557
- SAC3: null, homozygous diploid, systematic mutation set, pH 4.5 PMID:15334557
- SHP1: null, homozygous diploid, systematic mutation set, pH 4.5 PMID:15334557
- SIN4: null, homozygous diploid, systematic mutation set, pH 4.5 PMID:15334557
- SIT4: null, homozygous diploid, systematic mutation set, pH 4.5 PMID:15334557
- SLM4 (Slm4p): null, homozygous diploid, systematic mutation set, pH 4.5 PMID:15334557
- SNF5: null, homozygous diploid, systematic mutation set, pH 4.5 PMID:15334557
- SNF7: null, homozygous diploid, systematic mutation set, pH 4.5 PMID:15334557
- SNF8 (ESCRT-II subunit protein SNF8): null, homozygous diploid, systematic mutation set, pH 4.5 PMID:15334557
- SOD1: null, homozygous diploid, systematic mutation set, pH 4.5 PMID:15334557
- SOH1: null, homozygous diploid, systematic mutation set, pH 4.5 PMID:15334557
- SPC72: null, homozygous diploid, systematic mutation set, pH 4.5 PMID:15334557
- SPF1: null, homozygous diploid, systematic mutation set, pH 4.5 PMID:15334557
- SPT20: null, homozygous diploid, systematic mutation set, pH 4.5 PMID:15334557
- SPT4: null, homozygous diploid, systematic mutation set, pH 4.5 PMID:15334557
- SRB2 (Srb2p): null, homozygous diploid, systematic mutation set, pH 4.5 PMID:15334557
- SRB5: null, homozygous diploid, systematic mutation set, pH 4.5 PMID:15334557
- SSH4: null, homozygous diploid, systematic mutation set, pH 4.5 PMID:15334557
- SSO2: null, homozygous diploid, systematic mutation set, pH 4.5 PMID:15334557
- STB5: null, homozygous diploid, systematic mutation set, pH 4.5 PMID:15334557
- STP22: null, homozygous diploid, systematic mutation set, pH 4.5 PMID:15334557
- SWS2: null, homozygous diploid, systematic mutation set, pH 4.5 PMID:15334557
- TDA5: null, homozygous diploid, systematic mutation set, pH 4.5 PMID:15334557
- TDH3: null, homozygous diploid, systematic mutation set, pH 4.5 PMID:15334557
- TEP1: null, homozygous diploid, systematic mutation set, pH 4.5 PMID:15334557
- THO2 (Tho2p): null, homozygous diploid, systematic mutation set, pH 4.5 PMID:15334557
- THP1: null, homozygous diploid, systematic mutation set, pH 4.5 PMID:15334557
- THR1 (homoserine kinase): null, homozygous diploid, systematic mutation set, pH 4.5 PMID:15334557
- THR4: null, homozygous diploid, systematic mutation set, pH 4.5 PMID:15334557
- TPD3 (protein phosphatase 2A structural subunit TPD3): null, homozygous diploid, systematic mutation set, pH 4.5 PMID:15334557
- TPM1 (tropomyosin TPM1): null, homozygous diploid, systematic mutation set, pH 4.5 PMID:15334557
- TPS2: null, homozygous diploid, systematic mutation set, pH 4.5 PMID:15334557
- TRK1: null, homozygous diploid, systematic mutation set, pH 4.5 PMID:15334557
- TRP1 (phosphoribosylanthranilate isomerase TRP1): null, homozygous diploid, systematic mutation set, pH 4.5 PMID:15334557
- TRP2: null, homozygous diploid, systematic mutation set, pH 4.5 PMID:15334557
- TRP3: null, homozygous diploid, systematic mutation set, pH 4.5 PMID:15334557
- TRP4: null, homozygous diploid, systematic mutation set, pH 4.5 PMID:15334557
- TRP5: null, homozygous diploid, systematic mutation set, pH 4.5 PMID:15334557
- TSR2: null, homozygous diploid, systematic mutation set, pH 4.5 PMID:15334557
- UPA1: null, homozygous diploid, systematic mutation set, pH 4.5 PMID:15334557
- URA6: null, homozygous diploid, systematic mutation set, pH 4.5 PMID:15334557
- VMA13: null, homozygous diploid, systematic mutation set, pH 4.5 PMID:15334557
- VMA21: null, homozygous diploid, systematic mutation set, pH 4.5 PMID:15334557
- VMA4: null, homozygous diploid, systematic mutation set, pH 4.5 PMID:15334557
- VMA5: null, homozygous diploid, systematic mutation set, pH 4.5 PMID:15334557
- VMA7: null, homozygous diploid, systematic mutation set, pH 4.5 PMID:15334557
- VMA8: null, homozygous diploid, systematic mutation set, pH 4.5 PMID:15334557
- VPH2: null, homozygous diploid, systematic mutation set, pH 4.5 PMID:15334557
- VPS1: null, homozygous diploid, systematic mutation set, pH 4.5 PMID:15334557
- VPS16: null, homozygous diploid, systematic mutation set, pH 4.5 PMID:15334557
- VPS24: null, homozygous diploid, systematic mutation set, pH 4.5 PMID:15334557
- VPS25: null, homozygous diploid, systematic mutation set, pH 4.5 PMID:15334557
- VPS28: null, homozygous diploid, systematic mutation set, pH 4.5 PMID:15334557
- VPS3: null, homozygous diploid, systematic mutation set, pH 4.5 PMID:15334557
- VPS34: null, homozygous diploid, systematic mutation set, pH 4.5 PMID:15334557
- VPS36: null, homozygous diploid, systematic mutation set, pH 4.5 PMID:15334557
- VPS45: null, homozygous diploid, systematic mutation set, pH 4.5 PMID:15334557
- VPS53: null, homozygous diploid, systematic mutation set, pH 4.5 PMID:15334557
- VPS65: null, homozygous diploid, systematic mutation set, pH 4.5 PMID:15334557
- VRP1: null, homozygous diploid, systematic mutation set, pH 4.5 PMID:15334557
- WAR1 (War1p): null, homozygous diploid, systematic mutation set, pH 4.5 PMID:15334557
- XRN1: null, homozygous diploid, systematic mutation set, pH 4.5 PMID:15334557
- YCL007C: null, homozygous diploid, systematic mutation set, pH 4.5 PMID:15334557
- YCL046W: null, homozygous diploid, systematic mutation set, pH 4.5 PMID:15334557
- YDJ1: null, homozygous diploid, systematic mutation set, pH 4.5 PMID:15334557
- YDR008C: null, homozygous diploid, systematic mutation set, pH 4.5 PMID:15334557
- YDR149C: null, homozygous diploid, systematic mutation set, pH 4.5 PMID:15334557
- YEL045C: null, homozygous diploid, systematic mutation set, pH 4.5 PMID:15334557
- YGL218W: null, homozygous diploid, systematic mutation set, pH 4.5 PMID:15334557
- YGL262W (uncharacterized protein): null, homozygous diploid, systematic mutation set, pH 4.5 PMID:15334557
- YGR064W: null, homozygous diploid, systematic mutation set, pH 4.5 PMID:15334557
- YGR160W: null, homozygous diploid, systematic mutation set, pH 4.5 PMID:15334557
- YKL118W: null, homozygous diploid, systematic mutation set, pH 4.5 PMID:15334557
- YKL162C: null, homozygous diploid, systematic mutation set, pH 4.5 PMID:15334557
- YLR235C: null, homozygous diploid, systematic mutation set, pH 4.5 PMID:15334557
- YLR428C: null, homozygous diploid, systematic mutation set, pH 4.5 PMID:15334557
- YML003W: null, homozygous diploid, systematic mutation set, pH 4.5 PMID:15334557
- YNL195C: null, homozygous diploid, systematic mutation set, pH 4.5 PMID:15334557
- YNL296W: null, homozygous diploid, systematic mutation set, pH 4.5 PMID:15334557
- ZUO1: null, homozygous diploid, systematic mutation set, pH 4.5 PMID:15334557

Parent terms: is a resistance to chemicals: decreased
